Organism: Homo sapiens
Source: Enrichr library Rummagene signatures
Set type: gene sets mined from supplementary tables of open-access papers
Resource: https://rummagene.com/

Labelled up (16):
AGAP3 AKR1B1 ANKS1A ARAP1 ARL4D BRINP1 CD276 CDC25B CLCN5 DKK3 PPP1CC RAB11FIP3 SOD2 TRIB2 TUBGCP4 UBE4B

Set: PMC9538974-JCB 202111137 TableS3.xlsx-AD16 EX527 Up Genes GO BP-Unnamed 139
Study: PMC9538974
